Organism: Homo sapiens
Source: Harmonizome dataset MiRTarBase microRNA Targets
Set type: microRNA
Association: target gene-microRNA associations from low-throughput or high-throughput microRNA targeting studies
Measurement: association by data aggregation

Genes (54):
ABCB9, ACTR1A, ACVR1B, AIFM3, APC, ATP11C, BDNF, CASP8AP2, CBX1, CDK10, CHD9, CLASP2, CPEB2, DDAH1, DENND6A, E2F3, EFNA3, ELK3, ESPL1, FGFRL1, GPD1L, HECTD1, HOXA1, HOXA3, HOXA9,
ISCU, MDGA1, MIB1, MID1IP1, MNT, MRE11, MYORG, NCAM1, NIPBL, NPTX1, P4HB, PFDN2, PIM1, PTAR1, PTPN1, RAD52, RCC2, SCN1B, SEH1L, SERTAD2, SMCHD1, TNPO1, TP53I11, U2AF2, UBA1,
UBQLN1, VMP1, XIST, XPA

Set: hsa-miR-210-3p
Link: http://mirtarbase.mbc.nctu.edu.tw/php/detail.php?mirtid=MIRT000149
